# ChIP_SOX2_18555785

Organism: Homo sapiens
Source: Harmonizome dataset ESCAPE Omics Signatures of Genes and Proteins for Stem Cells
Set type: PubMedID
Association: gene-PubMedID associations by PubMedID of publication reporting gene signature
Measurement: association by data aggregation

Genes (470):
ABCG1, ABL1, ACOT1, ACP6, ADAM15, ADGRA2, ADIPOR2, ADRM1, AGFG2, AGPAT5, AK3, AKAP1, AKAP19, ALG8, AMACR, ANAPC5, ANKLE2, ANO6, AP2M1, AP3S1, AP4M1, APTX, AQP11, AQP3, ARHGAP12,
ARIH1, ARL6IP5, ASXL1, ATG10, ATG12, ATG14, ATP5PB, AURKB, B4GALT6, BANP, BASP1, BBS2, BDH2, BFSP1, BMERB1, BMF, BRCA1, BRINP2, BSDC1, BTN2A2, C2CD5, C3orf62, C9orf152, C9orf40, CALM3,
CAPRIN1, CASQ2, CCDC174, CCDC60, CCKAR, CCN1, CCN2, CCN4, CCNC, CD109, CD300LG, CD38, CDCA5, CDIN1, CDR2, CELF3, CENPL, CEP120, CEP170B, CHD7, CIT, CITED2, CLDN4, CLDN5, CLIP3,
CLK1, CNOT10, CNOT9, COBL, COL4A2, COX8BP, CPSF4L, CRIP2, CRIPTO, CSNK1G2, CSTF3, CTNNB1, CTSA, CXXC1, DALRD3, DARS2, DBF4, DEFB1, DHX40, DHX8, DIDO1, DLL4, DMRTA2, DMTN, DNAAF3,
DNAI7, DNAJB4, DPAGT1, DPPA3, DPYS, DPYSL4, DUS1L, DUSP1, DYNC1I2, DYNLL1, EBF3, EBI3, ECD, ECT2, EFNA4, EFNB3, EFS, EMSY, ENC1, ENSA, EPB41L4A, ERRFI1, ESAM, ETFRF1, ETV1,
ETV6, EYA1, FAH, FAM149B1, FBXL12, FBXL19, FBXW10, FDFT1, FKTN, FOS, FOXR2, FRAT2, FUBP1, FUNDC1, FZD2, G2E3, GAD2, GADD45A, GADD45B, GADD45G, GDF5, GID8, GJA1, GJC1, GLOD5,
GLS, GMNN, GNG8, GPX4, GRAP2, GRHL2, GRIK3, GRPEL2, GSK3A, GSTA4, GSTM2, GTF3C6, GZF1, H1-1, H1-2, H1-5, H2AC11, H2AX, H2BC3, H3C1, H4C11, HBP1, HDAC9, HEATR3, HELB,
HMGB1, HMMR, HNRNPAB, HNRNPU, HOXB1, HOXB13, HRH2, HS3ST3B1, HS6ST2, HSPB6, ID2, IFITM2, IL17RD, IL25, IL6ST, INSL3, INSM1, JAM2, JARID2, JKAMP, JUNB, KAT7, KCNH8, KCNN2, KIFC3,
KLF16, KLF2, KLF7, KLHL24, KLHL34, KLHL5, L3HYPDH, LAMA1, LDHB, LEFTY1, LEFTY2, LEO1, LGI2, LGR4, LGR6, LLGL1, LPP, LRRC2, LRRTM3, LY6E, MACROH2A2, MAD2L1, MATCAP1, MBD3, MCM7,
MDC1, MDK, MEX3A, MIB2, MIDN, MKRN1, MME, MOAP1, MOBP, MOGAT1, MPP2, MREG, MRM2, MRPL36, MRPS23, MSH6, MTF2, MTMR12, MUC1, MYBL1, MYBPH, MYCL, MYCN, MYO10, MYO1B,
MYO1E, MYT1, NANOG, NBR1, NDUFA7, NDUFAF3, NDUFB4, NDUFS6, NECTIN3, NEDD4, NEURL2, NEUROG1, NID2, NOAZFP, NOTCH1, NOTUM, NR2C2AP, NRARP, NTMT1, NUDT1, NUPR2, OAZ1, OS9, OVCA2, P2RX3,
PAFAH2, PDE12, PDGFA, PDLIM1, PDLIM5, PER2, PFKFB3, PHC1, PHTF2, PIGZ, PIK3R3, PIN4, PIPOX, PKIA, PLA2G1B, PLCXD1, PLEKHA1, PLSCR1, POLB, POLDIP3, POLR1F, POLR2J, POLR3E, PORCN, POU5F1,
PPDPF, PPP1R16B, PPP1R7, PRKCQ, PRMT8, PSMD8, PTMA, PTPRZ1, RASSF1, RAVER1, RAX, RBBP7, RBM41, RBMX, RBMXL2, REEP3, REEP5, RERG, RFC3, RFX2, RFX4, RHBDD2, RHOF, RIF1, RIIAD1,
RLIM, RNASE11, RNF182, RPL18, RPL21, RPS19, RPS21, RPS26, RPS9, RRM2, RSBN1, S1PR2, SACS, SALL1, SALL4, SASH1, SAXO6, SCGB3A1, SCUBE3, SEC24D, SESN3, SETX, SF3A2, SFPQ, SFXN1,
SH2D4B, SHE, SHF, SHLD2, SHROOM3, SINHCAF, SKOR1, SLC15A1, SLC16A6, SLC1A5, SLC25A1, SLC25A36, SLC29A2, SLC38A4, SLC39A10, SLC39A14, SLC39A8, SLC5A11, SLCO4C1, SLCO5A1, SMCR8, SMUG1, SNAPC3, SNCG, SNX10,
SNX11, SOCS3, SP3, SPHK2, SPINDOC, SPMAP1, SPP1, SPRED1, SRGAP3, SRRM4, SRSF6, SRSF7, SSR2, SSRP1, STAG1, STEAP2, STK35, STK38, STMN1, SULF2, SUMO2, SUPT6H, TCEA1, TCF7, TEDC1,
TEK, TFPI, THBS2, THOC1, TIA1, TIMM21, TIMP4, TMED4, TMEM135, TMEM154, TOP3A, TOP3B, TOR1A, TP53BP1, TPD52, TRH, TRIM28, TRIM44, TRIM8, TSSK3, TTC23, TTC39B, TTF1, TTL, TTLL5,
TUBB, TUBB2B, TXLNG, UBA3, UBALD2, UBB, UBE2N, UBL5, UBN2, UCK2, UHRF2, UPP1, USP5, VEGFC, VGF, VPS28, VRTN, WASHC4, WDR77, WIPI2, WRAP53, XRCC5, YLPM1, ZBTB40, ZBTB44,
ZBTB45, ZCCHC14, ZFP36L1, ZFP64, ZFP90, ZFPL1, ZNF182, ZNF205, ZNF207, ZNF428, ZNF48, ZNF496, ZNF560, ZNF646, ZNF668, ZNF704, ZNF8, ZSCAN10, ZSCAN2, ZW10

Study: PMID:18555785
